# SODIUM TETRADECYL SULFATE

Organism: Homo sapiens
Source: Probes & Drugs

Targets (4):
- RORC (RAR related orphan receptor C): biochemical pActivity 4.5
- FBXO3 (F-box protein 3): biochemical pActivity 4.75
- BLM (BLM RecQ like helicase): biochemical pActivity 4.55
- RECQL (RecQ like helicase): biochemical pActivity 4.4
